Organism: Homo sapiens
Source: Probes & Drugs

Targets (5):
- ALDH1A1 (aldehyde dehydrogenase 1 family member A1): biochemical pActivity 4.45
- HPGD (15-hydroxyprostaglandin dehydrogenase): biochemical pActivity 4.5
- HSD17B10 (hydroxysteroid 17-beta dehydrogenase 10): biochemical pActivity 4.4
- KDM4E (lysine demethylase 4E): biochemical pActivity 4.55
- PTPN11 (protein tyrosine phosphatase non-receptor type 11): biochemical pActivity 5.45

Compound: WAY-385619
